# cell division (GO:0051301)

Organism: Arabidopsis thaliana
Source: miEAA, GO Annotations indirect mature

microRNAs (3):
- ath-miR160a-5p
- ath-miR160b
- ath-miR160c-5p
